Self-reported type 1 diabetes 20002 1222
Homo sapiens, Enrichr library UK Biobank GWAS v1

Set type: genes mapped to variants associated with a trait
Resource: https://www.ukbiobank.ac.uk/tag/gwas/

Genes (9):
PRRC2A, PRRT1, LYZL1, MICB, INS, PSORS1C1, TNXB, IER3, OR12D3
